DNA-(abasic site) binding
Canis lupus familiaris, Gene Ontology annotations

Binding to a DNA site that has neither a purine nor a pyrimidine base. Apurinic sites can form spontaneously or when DNA glycosylase removes a damaged base.

Identifier: GO:0140431
Synonyms: DNA AP site binding; DNA-(apurinic site/apyrimidinic site) binding
Parent terms: is a damaged DNA binding
Aspect: molecular function
Evidence codes: IBA biological aspect of ancestor; IEA electronic annotation

Genes annotated directly (1):
- HMCES (5-hydroxymethylcytosine binding, ES cell specific): enables, IBA; IEA
